Organism: Mus musculus
Source: DoRothEA, low-confidence levels D and E
Confidence scale: A (highest, curated) to E (lowest, predicted from motifs or co-expression)

Confidence E, positive mode of regulation (254):
2200002D01Rik, A130010J15Rik, Aamdc, Abca12, Abtb3, Adgrf4, Adgrg6, Adora2b, Akr1b10, Akr1b7, Akr1b8, Aldh1a2, Alox15, Ankef1, Ano9, Anxa8, Ap1m2, Aqp3, Arap2, Arhgef5, Arl4d, Astn1, Atrnl1, Bche, Bdkrb1,
Bicd2, Bicdl1, C1ql1, Ca9, Cacng4, Calb2, Cbln2, Cdh1, Cdh3, Cers3, Cgn, Ckap2, Ckmt1, Clca2, Cldn1, Cmklr2, Cntnap2, Col17a1, Cpa4, Cpxm1, Crb2, Crb3, Ctse, Cxcl16, Cxcl17,
Cyp4f18, Dlgap2, Dpp10, Dsc2, Dsc3, Dsg3, Dsp, Duox1, Duoxa1, Dusp7, Edaradd, Efemp1, Efna5, Efnb3, Epgn, Ephx3, Eps8l1, Esrp2, Evpl, F11r, F12, Fam110c, Fam167a, Fat2, Fermt1,
Fgfbp1, Fgfr3, Flrt3, Foxn1, Fras1, Gabrb2, Galnt14, Galnt9, Gata5, Gja6, Gjb2, Gjb3, Gjb5, Gjb6, Gpr87, Gprin2, Grb7, Grhl1, Grhl3, Gsdmc, Gsdmc2, Gsdmc3, Gsdmc4, Has3, Hp,
Igsf3, Igsf9, Il18, Il1r1, Ippk, Itgb6, Itln1, Kctd1, Klk10, Klk11, Klk5, Klk7, Klk8, Krt16, Krt19, Krt31, Krt33a, Krt33b, Krt5, Krt6a, Krt6b, Krt7, Krt8, Lamb3, Lgals7,
Loxhd1, Lpar5, Lrp2, Lrrn4, Ly6d, Lypd3, Mab21l4, Mal2, Map7, Mast4, Mctp2, Mlxipl, Mpzl1, Mpzl2, Mreg, Msi1, Msln, Mst1r, Muc16, Myrf, Ndfip2, Nectin1, Nell2, Nherf4, Nipal1,
Nipal4, Nmu, Nod2, Ntng1, Osbpl3, P2ry2, P3h2, Pabpc1, Pdpn, Pdzk1ip1, Pgm2, Pkhd1l1, Pkp1, Plbd1, Plek2, Pof1b, Ppp2r2c, Ppp4r1, Prg4, Procr, Prr15, Prr15l, Prr9, Prrg4, Ptbp3,
Ptgs1, Ptk7, Ptprh, Ptprq, Pttg1, Pwwp3b, Rab38, Raet1d, Raet1e, Rbp4, Rcan3, Rflna, Rhpn2, Ripk4, Rnf19b, Rprm, Rspo1, Rtkn2, S100a14, S100a2, Sack1a, Sack1b, Sack1c, Sack1h, Sdr42e1,
Serpinb13, Serpinb3a, Serpinb3b, Serpinb3c, Serpinb3d, Serpinb5, Serpinb7, Sfn, Sgpp2, Sh3gl3, Slc10a6, Slc12a8, Slc28a3, Slpi, Smtnl2, Sowahc, Spint1, Sptbn2, Syt4, Tceal3, Tceal5, Tceal6, Tcerg1l, Tfap2c, Tfpi2,
Tgm1, Tiam1, Timd4, Tmem151a, Tmem154, Tmem40, Tmprss11d, Tmprss11f, Tmprss3, Tmprss4, Tnfsf9, Tns4, Tpd52l1, Trim29, Trp63, Ttc22, Upk1b, Upk3b, Usp43, Wnk4, Wnt10a, Wnt5a, Wnt7b, Wt1, Wwc1,
Xdh, Zdhhc13, Zfp185, Zfp750

Transcription factor: Bnc1 (basonuclin zinc finger protein 1)
